Regulator: Zbtb3 (zinc finger and BTB domain containing 3)
Species: Mus musculus
Database: RegNetwork

Targets (5):
Otx2, Polr3e, Sirt2, Ubp1, Mllt10
